Organism: Homo sapiens
Source: Enrichr library PFOCR Pathways 2023
Set type: genes read from a pathway figure of a published paper
Resource: https://pfocr.wikipathways.org/

Genes (11):
BAD, INSR, IRS1, MDM2, PDK1, PLP2, PTEN, RHEB, TSC1, TSC2, TXNIP

Set: PMC6446698 F1
Study: PMC6446698
